GO term: blood vessel remodeling
Species: Xenopus tropicalis
Database: Gene Ontology annotations
Description: The reorganization or renovation of existing blood vessels.
Identifier: GO:0001974
Synonyms: blood vessel remodelling
Parent terms: is a tissue remodeling
Aspect: biological process
Evidence codes: IBA biological aspect of ancestor

Genes annotated directly (1):
- epas1 (endothelial PAS domain protein 1): involved in, IBA
